# ventral trunk neural crest cell migration

Organism: Rattus norvegicus
Source: Gene Ontology annotations
Aspect: biological process
Evidence codes: IEA electronic annotation; ISO sequence orthology

The movement of trunk neural crest cells from the neural tube, travelling ventrally through the anterior half of each sclerotome. Trunk neural crest cells that remain in the sclerotome form the dorsal root ganglia containing the sensory neurons. Trunk neural crest cells that continue more ventrally form the sympathetic ganglia, the adrenal medulla, and the nerve clusters surrounding the aorta.

Genes annotated directly (4):
- Sema3f (semaphorin 3F): involved in, IEA; ISO
- Nrp1 (neuropilin 1): involved in, IEA; ISO
- Sema3a (semaphorin 3A): involved in, ISO
- Nrp2 (neuropilin 2): involved in, ISO

Identifier: GO:0036486
Synonyms: trunk NCC migration through anterior sclerotome; trunk NCC migration within somite; ventral trunk NCC migration
Parent terms: is a trunk neural crest cell migration
